Set: intracellular sterol transport (GO:0032366)
Species: Drosophila melanogaster
Database: FlyEnrichr library GO Biological Process GeneRIF Predicted zscore
Set type: genes predicted for the term from their co-expression with genes already linked to it

Genes (105):
Tnks, phtm, CBP, Cyp6g2, GstE14, jvl, bowl, trn, Pkn, grn, shg, Gli, ogre, ck, Dlish, ouib, B-H1, Nrg, wg, hid, dlp, Nrx-IV, vari, ttk, mirr,
kkv, ewg, S, wit, tsl, salr, Dll, Ptp10D, fj, salm, dpp, Cad99C, gl, Cirl, Ance, N, pyd, jar, Dys, AdamTS-A, Pcf11, ci, shf, spok, rols,
heph, magu, Dad, Gug, Wdr62, sas, eyg, en, dally, ec, psq, drl, numb, grh, jing, Inx3, sdk, PlexB, PKD, sinu, wnd, mew, nkd, qsm, klar,
noc, crb, scrib, btl, ihog, gukh, vvl, so, Psi, Ncc69, knk, ft, ds, Egfr, sano, modSP, Inx2, esn, Cad96Ca, fz2, tkv, fw, uif, 18w, Lrt,
Fas3, Tollo, ed, fng, sog
